Organism: Xenopus laevis
Source: Gene Ontology annotations
Aspect: biological process
Evidence codes: IEA electronic annotation

Genes annotated directly (2):
- aqp8.L (aquaporin 8 L homeolog): acts upstream of or within, IEA
- aqp8.S (aquaporin 8 S homeolog): acts upstream of or within, IEA

GO term: one-carbon compound transport
The directed movement of one-carbon compounds into, out of or within a cell, or between cells, by means of some agent such as a transporter or pore.
Identifier: GO:0019755
Synonyms: one carbon compound transport
Parent terms: is a transport
